GO term: putamen development
Species: Xenopus laevis
Database: Gene Ontology annotations
Description: The progression of the putamen over time from its initial formation until its mature state. The putamen is the lens-shaped basal ganglion involved with control of voluntary movement in the brain.
Identifier: GO:0021758
Parent terms: is a neural nucleus development; part of striatum development
Aspect: biological process
Evidence codes: ISS sequence or structural similarity

Genes annotated directly (1):
- foxp2.L (forkhead box P2 L homeolog): acts upstream of or within, ISS
